microRNA set: NACA2
Species: Homo sapiens
Database: miEAA, miRTarBase mature

microRNAs (7):
- hsa-miR-101-3p
- hsa-miR-3606-3p
- hsa-miR-513a-3p
- hsa-miR-513c-3p
- hsa-miR-607
- hsa-miR-6715a-3p
- hsa-miR-6715b-3p
